Organism: Homo sapiens
Source: DSigDB
Evidence: ChEMBL activity

Targets (1):
- TERT (telomerase reverse transcriptase)

Compound: CHEMBL89250
